dystonia 30
Homo sapiens, Alliance of Genome Resources disease annotations

A dystonia characterized by the onset of symptoms in the first decades of life, with oromandibular, cervical, bulbar, or upper limb dystonia, and usually show slow progression to generalized dystonia. Some patients may lose ambulation and have neurocognitive impairment, including mild intellectual disability or psychiatric manifestations with has material basis in heterozygous mutation in the VPS16 gene on chromosome 20p13.

Identifier: DOID:0060937
Synonyms: DYT30; VPS16-associated disorder; VPS16-related condition
Parent terms: is a autosomal dominant disease; is a dystonia
Evidence codes: IAGP association of genotype and phenotype

Associated genes (1):
- VPS16 (VPS16 core subunit of CORVET and HOPS complexes): implicated, IAGP
